GO term: left/right axis specification
Species: Gallus gallus
Database: Gene Ontology annotations
Description: The establishment, maintenance and elaboration of the left/right axis. The left/right axis is defined by a line that runs orthogonal to both the anterior/posterior and dorsal/ventral axes. Each side is defined from the viewpoint of the organism rather of the observer (as per anatomical axes).
Identifier: GO:0070986
Synonyms: left-right axis specification
Parent terms: is a axis specification; part of left/right pattern formation
Aspect: biological process
Evidence codes: IEA electronic annotation

Genes annotated directly: involved in, IEA (4):
NOTCH2, ZIC3, NOTCH1, DLL1
